# recycling endosome (GO:0055037)

Organism: Caenorhabditis elegans
Source: WormEnrichr library GO Cellular Component GeneRIF Predicted zscore
Set type: genes predicted for the term from their co-expression with genes already linked to it

Genes (200):
rbc-1, exc-7, vps-32.1, R03H10.2, nhl-2, snf-1, sma-9, unc-60, C34C12.6, hda-4, T19D12.6, rig-1, syg-1, tsg-101, ZC513.7, egl-10, Y82E9BR.14, R04E5.8, par-1, lat-1, Y50D7A.8, unc-70, zfp-1, sek-1, rin-1,
acy-3, jac-1, ephx-1, F43B10.1, ftt-2, lin-17, exc-5, clp-4, unc-33, cdh-1, C11E4.6, F20D1.3, scrm-1, toe-4, B0198.3, W03G11.4, T28D6.4, vhp-1, unc-53, ced-1, gly-6, R07G3.8, gpb-1, rgl-1, ZK287.1,
zag-1, C44H9.5, nlr-1, olrn-1, unc-11, F40B5.2, K09F5.6, F14B8.5, F07C6.4, gid-2, nhr-126, ret-1, spc-1, slo-1, tub-2, hif-1, nhr-49, plc-1, nhx-4, unc-64, max-2, ipla-2, ttyh-1, plx-2, ptp-3,
unc-14, let-526, blmp-1, egl-27, shn-1, unc-73, rab-5, bam-2, fdgt-1, nhr-6, sup-37, ldb-1, atf-2, skn-1, daf-19, Y64G10A.7, eat-6, dnbp-1, pry-1, azin-1, F28C1.3, miz-1, C18B2.4, lgc-39, nhr-14,
ikb-1, unc-16, toca-1, egl-8, bar-1, zip-2, C34F6.10, chts-1, nhr-3, Y43F8C.3, cdap-2, plx-1, zfh-2, unc-83, wdr-62, ptp-1, sup-12, tat-5, cebp-1, C24A8.6, dlg-1, mlk-1, Y17G7B.21, rab-1, F53C11.5,
tbc-14, syx-2, unc-34, natc-2, egl-4, cpna-5, hum-1, unc-2, phkb-1, ppm-2, peb-1, tli-1, zoo-1, etr-1, siah-1, dep-1, atln-1, tmem-184, max-1, C15H9.4, fmil-1, F32B5.7, dyn-1, F54D1.6, mab-31,
unc-51, lst-6, smp-1, cest-26, frm-7, elp-1, adm-2, rig-3, T28B11.1, tag-196, unc-116, vab-1, csk-1, bris-1, pis-1, magi-1, rab-11.1, clc-8, soc-2, hlb-1, madd-2, tax-6, ncr-1, wdfy-3, ZC443.3,
fln-2, K10C3.4, F25F8.1, aex-3, daf-5, egl-44, tol-1, klp-4, klc-2, T14B1.1, rsf-1, unc-44, lin-59, atgp-1, B0353.1, vps-50, mig-39, deb-1, dip-2, nkb-1, T01E8.1, B0546.3, pan-1, camt-1, fbxl-1
